Disease: hypochondrogenesis
Species: Xenopus tropicalis
Database: Alliance of Genome Resources disease annotations
Description: An osteochondrodysplasia that has material basis in a mutation in the COL2A1 gene which affects bone growth and results in a small body, hydrops fetalis, and abnormal ossification located in vertebral column or located in pelvis. The disease has symptom enlarged abdomen.
Identifier: DOID:0080044
Parent terms: is a monogenic disease; is a osteochondrodysplasia
Evidence codes: IEA electronic annotation

Associated genes (1):
- col2a1 (collagen, type II, alpha 1): implicated via orthology, IEA based on Col2a1 (Mmu)
